DNA replication, synthesis of primer
Xenopus laevis, Gene Ontology annotations

The synthesis of a short nucleotide polymer using one strand of unwound DNA as a template. The product is usually a RNA molecule between 4-15 nucleotides long that provides a free 3'-OH that can be extended by DNA-directed DNA polymerases. In certain conditions, for example in response to DNA damage, some primases synthesize a DNA primer.

Identifier: GO:0006269
Parent terms: is a RNA biosynthetic process; part of DNA-templated DNA replication
Aspect: biological process
Evidence codes: IEA electronic annotation; ISS sequence or structural similarity

Genes annotated directly (3):
- pola1.S (polymerase (DNA directed), alpha 1, catalytic subunit S homeolog): acts upstream of or within, ISS
- prim1.S (DNA primase subunit 1 S homeolog): acts upstream of or within, IEA
- prim2.S (DNA primase subunit 2 S homeolog): acts upstream of or within, IEA
